# lola (longitudinals lacking)

Organism: Drosophila melanogaster
Source: ChIP-Atlas target genes
Method: ChIP-seq peaks within 1 kb of the transcription start site, averaged over public experiments; at most 1,000 genes are listed

Genes ranked by mean peak score (1000):
ORY, CG6073, CG34130, ro, T48, mRpL13, CG10602, sowah, CG32196, CG17746, tio, CheB93b, smg, CG5087, CheB93a, CG8861, ap, shot, CG42724, CG10286, Tpst, CG46311, unc-4, lbe, CG10492,
tun, CG8249, raskol, CG8173, Vsx2, CG13912, Fit1, CG14995, CG3009, cpo, prage, Adar, Eip78C, D19B, CG43293, eyg, grn, PhKgamma, opa, ome, oc, CG15025, mid, loaf, Dfd,
CG42340, CG3918, Ptx1, ush, Sar1, unc, CG15445, CG33170, CG33169, RabGGTa, spirit, CG12065, Tlk, Rala, CG5674, UQCR-Q, Syn2, Sap-r, ftz-f1, otp, apt, zpg, Rexo5, Rbfox1, N,
Sirt2, CG4360, cad, RpL7, Ripalpha, btd, toy, Abl, Glyp, CG4259, ppk8, nero, Mpcp2, CG43246, CG1910, abd-A, H15, mtd, Dlg5, CG4970, cnc, en, trbd, dmt, alph,
CG31041, CG3548, ATPsynF, TER94, Ugt316A1, Sfxn2, bchs, nemy, Atxn7, E5, RpL23, CG13531, lectin-22C, Su(dx), CG32264, Drgx, D, dachs, Hsp70Ba, CG1354, CG13917, Vsx1, htk, lbl, unc-5, Ntan1,
Jupiter, CG3407, CG9902, pnr, CG9175, DIP-alpha, Gdh, Hml, D19A, CG7386, Dys, inv, CG34253, CG12290, Pde8, mor, Hel89B, Eip75B, wit, Tpi, CG8927, lectin-28C, CG14535, trh, Rab26,
MtnA, CG8500, Glut4EF, Abd-B, srp, galectin, Kank, Galphai, bi, mts, Rack1, Snx27, Top2, CG10026, Stacl, Sox14, Sox21b, caup, Ten-m, CG6231, grp, HmgD, CG18011, Dpm3, CG7120,
Ptp99A, wcy, CG4949, CheA29a, lace, CG13506, elB, NLaz, RpL22, Sfxn1-3, Pde11, CG2924, Hacl, CG33144, CG13476, CG11883, Mfe2, Vha68-2, CG13096, dikar, tai, L, mura, Sirt1, DnaJ-H,
CG2059, CG1677, mRpL11, HtrA2, bun, Ppcs, Mur11Da, comm, CG14024, rno, mri, MCU, Tsp42Ee, Tsp42Ed, Ca-beta, CG13300, RnpS1, RpL23A, velo, Cyfip, Fkbp39, Sbds, fy, emb, Ilk,
Trmt112, CG11629, Set2, CG1998, Nrx-IV, Ptpmeg2, Ubc6, CG6621, hoip, Pka-C1, CG34376, CG34288, Vha55, Snx3, SK, nsl1, c(3)G, Acyp2, mfr, Tsp66E, Gbeta13F, Galphao, miple2, eIF3l, Taf1,
disco, Sfmbt, CG5439, CG43925, p23, Drp1, alt, CG7655, Con, Pc, ssp3, wake, loco, stl, CycB, Mpp6, E2f2, Wdr62, CG11964, Cap-G, CG13326, Pfrx, RpL30, CG42788, CG6154,
Ald1, Polr2F, Pino, Ubx, mRpS26, CG13698, DopEcR, CG32240, G9a, CG3038, Cyp6a16, sob, pdm3, Sema5c, Ulp1, rut, ems, Pi3K68D, CG6966, B-H1, Sap130, C15, dome, Ubqn, Hers,
Jasper, CG15528, hppy, scyl, CG9932, RpS28a, Mgat2, CG10600, Axn, pzg, CG12974, CG7737, step, CG1416, Ppa, mthl10, Trf2, dmpd, HDAC6, CG9114, nub, Act42A, Socs36E, CG17681, RhoGAP19D,
CG1812, CG3626, skd, vg, Dr, mab-21, CG12236, rtv, rdx, Dlic, Rubicon, ETHR, AGBE, Gdap2, Liprin-gamma, CG42814, CG42813, CG9171, CG42613, Cdc14, vas, solo, TfIIS, aux, CG31516,
Myd88, CG15279, tkv, Pcif1, c12.2, c12.1, sty, Lim1, r-l, dmrt93B, Meltrin, tral, sti, hth, CG4496, Rtnl1, aqz, CG31036, mthl14, E(bx), trc, dod, CG32221, Gyg, dnt,
smid, SMSr, Gyf, CG6023, THADA, Top1, PolrMT, CG14339, Uba1, CG18766, Sdc, Men-b, CG6051, RpL41, NaCP60E, PAN2, AIMP1, Npc2a, Got2, CG31688, Atg1, FBXO11, mago, Tmtc3, jvl,
CG17544, Pka-R2, CG12128, Mp, kek6, pyd, PRL-1, Lnk, tutl, vig, Svil, E23, CG4293, Appl, Lac, CG2246, upSET, Nprl3, SP2353, pnt, Gdi, sgll, CG2993, fz, CG33298,
PAN3, CG32486, cib, Der-1, lola, Cpsf160, Asx, sni, Trxr1, RpS30, wnd, mib1, Rpp20, COX6B, CG33932, CG18809, Dh44-R2, PlexB, tup, sbb, CG42673, CG44774, noc, RNASEK, Hacd2,
mus301, Setx, Asator, wap, Usp2, bnl, Or88a, CG12402, lobo, yuri, inc, CG14795, Prx2, Actbeta, CG32195, Axs, Ten-a, Octbeta2R, CG30015, tapas, l(3)psg2, wg, eya, Mms19, Kat60,
unk, LanB2, CG8675, Mrp4, CG6465, ave, Rpn6, olf413, PDCD-5, MED10, Hsc20, msl-1, CG10336, CG31626, svp, mRpL47, Kdm3, CG8176, Capr, AGO1, CG3556, RpS29, ScsbetaA, mub, RpL17,
Nedd4, Frl, CG13484, TRAM, CG4267, sima, jim, Imp, Ythdc1, CG12010, jbug, gro, lig, CG17977, rdgBbeta, Mapmodulin, CG31637, Nelf-A, CG3337, Usp1, P5cr-2, CG5823, CG9380, nanos, CG11779,
Hr39, Mnr, nrv1, Usp7, rdgA, CG43255, odd, exex, mld, Myo31DF, CG6094, csw, Tfb5, CG31917, Reg-5, nxf4, CG30472, shakB, mRpL43, CG30183, CG32547, CG11050, smo, CG17078, Hr38,
ecd, CG13806, GstE12, Awh, 14-3-3zeta, Pglym78, CG11882, tow, tay, ATP8A, CG43658, Smyd4-4, SkpB, tsh, Trc8, Atpalpha, CG4612, Brca2, nclb, CG30016, dco, RpL7-like, JhI-21, CG34164, mlt,
CG2519, Ace, mam, tei, fng, Fib, CG3085, tal-AA, tal-3A, tal-2A, tal-1A, Toll-7, Optix, Ziz, Obp28a, CG34353, tacc, mRpL53, CG33155, LanA, RpS15Aa, CG15747, nej, Rho1, Set8,
Sfp26Ad, Gpdh1, smp-30, Spn, Dis3, Rrp5, Atox1, GstZ2, CG14657, osa, btsz, Sms, INPP5E, ctrip, so, scny, px, CG42747, LpR2, EDTP, Synj, tko, bab2, fwd, CG4467,
Dpit47, CG13430, BORCS7, Adf1, CG7692, CSN6, CG14502, Vha16-1, Pym, NSD, BOD1, RapGAP1, caps, CG1090, CG7518, CG44194, CG17327, jing, ebd1, toc, Best1, eIF4G2, CG33111, Eaf, Rca1,
CG32944, yem, Ctl2, CG11686, Ssdp, CG7985, bcd, Kdm4B, CG31798, GstS1, betaCOP, Tet, bug, Diap2, DPCoAC, CG5180, Esyt2, mRpS21, Droj2, Ip6k, dpr18, CG12395, CG3358, cpx, Rac2,
Sara, Pomp, CycE, stau, Spn55B, Hr3, mtgo, Idh, goe, RtGEF, La, SCaMC, upd2, CG11030, Git, Elp2, lin-52, CG15771, CG43732, Cks30A, Dscam1, CG7987, CG44094, pum, REPTOR,
CG15531, CG10038, CG9920, cu, ps, RpL15, rhea, vn, mad2, Mmp2, Dll, eRF3, Nost, InR, Dgk, psq, Myc, ben, heph, BTBD9, Atg8a, CG2017, CG8950, Mov10, Pu,
CG4286, dve, Zip89B, Orp8, EndoGI, l(3)73Ah, CG32163, eIF4E1, QIL1, CG42324, CG32267, CG14971, lin, Pgi, SmD3, Oda, SNF4Agamma, jagn, bol, larp, CG14762, cno, cnn, Golgin97, seq,
CG17724, p47, GstD1, C3G, CG30089, Khc-73, Tep3, IP3K1, nolo, Cbl, SoxN, CG9988, CG10011, SoYb, Ndf, CG31875, norpA, mRpL33, Adss, CG13907, cmet, cana, nudC, CG9674, Fibp,
Deaf1, Snoo, SelT, Pax, CG31279, CG6195, CG31220, bel, Exn, l(2)gd1, Reps, flfl, CG46321, MESR6, beta-PheRS, eIF3f1, Kpc1, CG42542, Cka, wgn, fal, Cp190, CG4338, Sema2a, CG32085,
Rab35, Bicra, fray, CG7694, CrebB, Tep2, CG7231, CG11788, CG10444, SLIRP2, Mkk4, omd, CG15160, CG10433, vsg, SH3PX1, MFS3, RhoU, Naxe, CG4174, CG13380, Cpsf6, Sin3A, Rpn1, mirr,
wuho, Top3beta, Tgi, Syt4, Gld, Hil, CG9945, Gycbeta100B, FAM21, CG11180, Pdk1, Srrm1, rn, dnc, Shmt, CG3726, Hnf4, CG10321, CG2991, brk, l(3)80Fg, NAT1, gce, RpL14, Nelf-E,
MTA1-like, hpo, CG15120, fs(1)N, DAAM, Mat1, CG14710, vvl, dpr12, RpL34b, CG8132, msi, Dhpr, Ogdh, cg, PolA2, CG31064, snRNP-U1-70K, cos, Dhx15, CG3638, Gycalpha99B, CG7582, Doc2, PXo,
klar, mew, CG15742, pod1, RpS15, CG4927, Abp1, Mob2, Hydr1, CG18659, jdp, 14-3-3epsilon, TP53INP, disco-r, Dolk, CG9030, prod, Tollo, Doc3, RpL5, CG9801, Nasp, CG17490, Rim2, CG12730,
tara, CG9304, corto, CG7156, jumu, Tdg, Pur-alpha, Septin4, CG4678, drm, CG17834, shep, Gsc, eIF3a, CG1074, Kif3C, CG32017, Zmynd8, CG40228, moody, CG13085, Alp12, CG8366, RasGAP1, Akt,
CG32407, lab, CG32206, Tsp96F, ara, Eh, CG2082, Su(var)2-HP2, Sec61beta, tna, CG13560, Rab2, Mob4, Sec61alpha, Daxx, Sap47, CG3939, Taf4, Pdp1, Bub1, Nin, kay, trx, MYPT-75D, CG10139,
AMPdeam, CG13891, Sos, CG16888, neur, SLC5A11, CG8419, RpL18A, MESR4, ppk29, eEF5, par-1, numb, RpL3, CG6693, FER, salm, Tie, CG11353, Unc-115a, cv-2, Unc-76, CG16903, sd, CG31729,
SppL, ec, Naprt, CG31021, Mhcl, Gadd45, eIF2gamma, Su(var)3-9, Set, RhoGAP71E, CG7656, twin, cav, CG11362, SMC1, Hsp68, CG4238, trn, Gug, CG6983, CG17065, MED25, Hs6st, RpL37A
